Gene set: burn-mckeown syndrome
Species: Homo sapiens
Database: Harmonizome dataset OMIM Gene-Disease Associations
Description: Choanal atresia - deafness - cardiac defects - dysmorphism syndrome, also known as Burn-McKeown syndrome, is an extremely rare multiple congenital anomaly syndrome characterized by bilateral choanal atresia (see this term) associated with a characteristic cranio-facial dysmorphism (hypertelorism with narrow palpebral fissures, coloboma of inferior eyelid (see this term) with presence of eyelashes medial to the defect, prominent nasal bridge, thin lips, prominent ears), that can be accompanied by hearing loss, unilateral cleft lip, preauricular tags, cardiac septal defects and anomalies of the kidneys. The features of this syndrome overlaps considerably with those of the CHARGE syndrome (see this term). (Orphanet Rare Disease Ontology, Orphanet_1200)
Link: http://www.omim.org/entry/608572
Set type: phenotype
Association: gene-phenotype associations by literature evidence for phenotype-causing gene mutations
Measurement: association by literature curation

Genes (1):
- TXNL4A (thioredoxin like 4A)
